GO term: leucyl-tRNA aminoacylation
Species: Candida tropicalis MYA-3404
Database: Gene Ontology annotations
Description: The process of coupling leucine to leucyl-tRNA, catalyzed by leucyl-tRNA synthetase. The leucyl-tRNA synthetase is a class-I synthetase. The activated amino acid is transferred to the 2'-OH group of a leucine-accetping tRNA. The 2'-O-aminoacyl-tRNA will ultimately migrate to the 3' position via transesterification.
Identifier: GO:0006429
Parent terms: is a tRNA aminoacylation for protein translation
Aspect: biological process
Evidence codes: IEA electronic annotation

Genes annotated directly (2):
- NAM2 (leucine--tRNA ligase): acts upstream of or within, IEA
- CDC60 (leucine--tRNA ligase): acts upstream of or within, IEA
